Organism: Homo sapiens
Source: Human Phenotype Ontology gene annotations

Genes with this phenotype in their diseases (11):
- ALDH18A1 (aldehyde dehydrogenase 18 family member A1): Autosomal dominant cutis laxa (ORPHA:90348, very rare); cutis laxa, autosomal dominant 3 (OMIM:616603, 2/8)
- CHD4 (chromodomain helicase DNA binding protein 4): Sifrim-Hitz-Weiss syndrome (OMIM:617159, 1/5)
- ELN (elastin): Autosomal dominant cutis laxa (ORPHA:90348, very rare)
- FBLN5 (fibulin 5): Autosomal dominant cutis laxa (ORPHA:90348, very rare)
- FGFR3 (fibroblast growth factor receptor 3): thanatophoric dysplasia type 2 (OMIM:187601); thanatophoric dysplasia type 1 (OMIM:187600); severe achondroplasia-developmental delay-acanthosis nigricans syndrome (OMIM:616482, 1/4); 1 more
- FLNB (filamin B): spondylocarpotarsal synostosis syndrome (OMIM:272460)
- HNRNPH1 (heterogeneous nuclear ribonucleoprotein H1): neurodevelopmental disorder with craniofacial dysmorphism and skeletal defects (OMIM:620083, 2/8)
- IARS2 (isoleucyl-tRNA synthetase 2, mitochondrial): cataract-growth hormone deficiency-sensory neuropathy-sensorineural hearing loss-skeletal dysplasia syndrome (OMIM:616007, 1/1)
- INPPL1 (inositol polyphosphate phosphatase like 1): opsismodysplasia (OMIM:258480, 2/9)
- LBR (lamin B receptor): regressive spondylometaphyseal dysplasia (OMIM:618019, 1/2)
- RSPRY1 (ring finger and SPRY domain containing 1): Progressive spondyloepimetaphyseal dysplasia-short stature-short fourth metatarsals-intellectual disability syndrome (ORPHA:457395, occasional)

Genes in whose patients this phenotype was looked for and not seen (1):
- ANKH (ANKH inorganic pyrophosphate transport regulator): craniometaphyseal dysplasia, autosomal dominant (OMIM:123000, 0/1)

Phenotype: Small foramen magnum
An abnormal narrowing of the foramen magnum.
Identifier: HP:0002677
Synonyms: Foramen magnum stenosis; Little foramen magnum; Narrow foramen magnum
Parent terms: is a Abnormal foramen magnum morphology
